Organism: Bos taurus
Source: Gene Ontology annotations
Aspect: biological process
Evidence codes: IEA electronic annotation; ISS sequence or structural similarity

Genes annotated directly (2):
- MRPL58 (mitochondrial ribosomal protein L58): involved in, ISS
- MTRFR: involved in, IEA

GO term: rescue of stalled mitochondrial ribosome
A process of mitochondrial translational elongation that takes place when a mitochondrial ribosome has stalled during translation, and results in freeing the ribosome from the stalled translation complex.
Identifier: GO:7770016
Parent terms: is a mitochondrial translational elongation; is a rescue of stalled cytosolic ribosome
